Organism: Homo sapiens
Source: DGIdb

Targets (14):
- ABCC2 (ATP binding cassette subfamily C member 2): DTC
- ABCC3 (ATP binding cassette subfamily C member 3): DTC
- ABCC4 (ATP binding cassette subfamily C member 4 (PEL blood group)): DTC
- BAZ2B (bromodomain adjacent to zinc finger domain 2B): DTC
- CTDSP1 (CTD small phosphatase 1): DTC
- EHMT2 (euchromatic histone lysine methyltransferase 2): DTC
- GLS (glutaminase): DTC
- IL1B (interleukin 1 beta): NCI
- KDM4A (lysine demethylase 4A): DTC
- MAPT (microtubule associated protein tau): DTC
- NR1I2 (nuclear receptor subfamily 1 group I member 2): PharmGKB
- PLK1 (polo like kinase 1): DTC
- SLC22A8 (solute carrier family 22 member 8): DTC
- VDR (vitamin D receptor): DTC

Compound: CEFACLOR ANHYDROUS
